15-hydroxyprostaglandin dehydrogenase (NADP+) activity
Rattus norvegicus, Gene Ontology annotations

Catalysis of the reaction: NADP+ + prostaglandin E(1) = 15-dehydro-prostaglandin E1 + H+ + NADPH.

Identifier: GO:0047021
Parent terms: is a oxidoreductase activity, acting on the CH-OH group of donors, NAD or NADP as acceptor
Aspect: molecular function
Evidence codes: IEA electronic annotation; ISO sequence orthology; ISS sequence or structural similarity

Genes annotated directly (4):
- Cbr1 (carbonyl reductase 1): enables, IEA; ISS; ISO
- Cbr1l1 (carbonyl reductase 1 like 1): enables, IEA; ISS; ISO
- Cbr1l2 (carbonyl reductase 1 like 2): enables, IEA; ISS; ISO
- Cbr1l3 (carbonyl reductase 1 like 3): enables, IEA
